# hsa-miR-625-5p

Organism: Homo sapiens
Source: ENCORI (starBase), predicted sites supported by Argonaute CLIP-seq

Targets (1469):
AAGAB, AAK1, ABAT, ABCF2, ABCF3, ABHD2, ABI2, ABL1, ABL2, AC007192.1, AC008695.1, AC010422.6, AC011511.4, AC012184.2, AC022400.5, AC068831.6, AC124312.1, AC132217.2, AC139530.2, ACHE, ACIN1, ACLY, ACOT7, ACTB, ACTMAP,
ACTN4, ACTR1B, ACVR1B, ACVR2B, ADAMTS5, ADAMTSL1, ADAP1, ADAR, ADCY1, ADCY9, ADD3, ADGRL1, ADISSP, ADM2, ADRA2A, AEN, AFF1, AFF3, AFF4, AGO1, AGPAT3, AHCTF1, AKAP11, AKAP12, AKAP13,
AKAP5, AKT1, AKT3, ALDH18A1, ALDH3B2, ALG10B, ALKBH5, ALKBH8, AMER1, AMMECR1, AMOT, ANK3, ANKH, ANKLE1, ANKRD52, ANO10, ANP32A, AP001931.2, AP1G1, AP1S1, AP2A1, AP2B1, AP2M1, APH1A, APLN,
APPBP2, AR, ARAF, ARCN1, ARF3, ARF4, ARHGAP1, ARHGAP35, ARHGAP5, ARHGDIA, ARID1A, ARID2, ARID3A, ARIH1, ARK2C, ARK2N, ARL2, ARL5B, ARL6IP4, ARL8A, ARLN, ARMC6, ARPP19, ARRDC3, ARSK,
ASAH1, ASAP1, ASB1, ASF1B, ASIC1, ATF7, ATG14, ATG2A, ATMIN, ATN1, ATP13A2, ATP1A3, ATP2A3, ATP2B1, ATP2B2, ATP2B4, ATP5MJ, ATP6AP2, ATP6V0E2, ATP6V1B2, ATP9A, ATPAF1, ATXN1, ATXN10, ATXN1L,
ATXN2L, ATXN7L3, ATXN7L3B, AXIN2, B4GALT1, B4GALT2, B4GALT5, BAG3, BAHD1, BANF1, BAZ1B, BAZ2A, BBC3, BCAM, BCAP31, BCKDK, BCL2L1, BCL2L2, BCL2L2-PABPN1, BCL3, BCL7A, BCL9, BCL9L, BCLAF1, BCORL1,
BET1L, BHLHE41, BLTP3A, BMERB1, BMF, BMP2, BMP2K, BNIP3L, BPNT2, BRPF1, BRPF3, BSDC1, BSN, BTG2, C11orf68, C12orf76, C19orf12, C19orf47, C19orf53, C1orf198, C1orf226, C2CD5, C3orf52, C5orf15, C5orf22,
C5orf24, C6orf120, C8orf82, C9orf40, CAAP1, CACNA1E, CACNA2D2, CACUL1, CADM1, CADM4, CALB2, CALCOCO1, CALM1, CALM3, CALU, CAMTA2, CANT1, CAP1, CAP2, CAPN5, CAPNS1, CARM1, CASP3, CAST, CASZ1,
CAV1, CAVIN1, CBL, CBLN2, CBR4, CBX5, CBX6, CCDC117, CCDC124, CCDC186, CCDC6, CCDC71L, CCDC85C, CCDC93, CCDC97, CCL22, CCND1, CCND2, CCND3, CCNI, CCNYL1, CCSER2, CD276, CD44, CDADC1,
CDC34, CDC42, CDC42EP3, CDCA4, CDCA7, CDCP1, CDH11, CDIP1, CDK12, CDK2, CDK6, CDKN2A, CDON, CDR2L, CDYL2, CEBPA, CELF1, CELSR2, CEP68, CEP85, CERS1, CERS2, CERS6, CERT1, CFL1,
CFL2, CGGBP1, CGNL1, CHAC1, CHD1, CHMP6, CHP1, CHRNE, CHST14, CHST15, CHUK, CIC, CITED2, CITED4, CLDN1, CLDN11, CLEC14A, CLIC4, CLOCK, CLPB, CLSTN1, CLSTN3, CLTC, CMIP, CMTM4,
CNOT12, CNOT7, CNTFR, CNTNAP1, COA4, COL1A1, COMMD9, COPA, COPG1, CORO1C, COX8A, CPEB4, CPLX1, CPLX2, CPSF2, CPSF7, CREB3L2, CREBBP, CRTC2, CS, CSDE1, CSF1, CSNK1D, CSNK1E, CSTF1,
CTDSP1, CTDSP2, CTDSPL, CTNND1, CTSB, CTSZ, CXADR, CXCL12, CYB561, CYB5B, CYP26B1, DAG1, DCAF12, DCAF17, DCAF7, DCP1A, DCTN1, DCTN2, DCTN3, DCUN1D3, DDIT4, DDX17, DDX19A, DEAF1, DENND2C,
DERL1, DEXI, DGCR2, DGKQ, DHCR7, DHTKD1, DIAPH1, DIP2B, DIPK2A, DKK3, DLG3, DLG4, DMTN, DMWD, DNAJB2, DNAJC10, DNAJC13, DNM1, DNM2, DOCK3, DOHH, DOK7, DOLPP1, DOT1L, DPP9,
DPY19L4, DPYSL2, DPYSL3, DUS1L, DUSP2, DVL3, DYNC1LI2, DYNLL2, DYRK1A, DYRK1B, DYRK2, E2F3, E2F4, EDEM3, EEIG1, EFCAB14, EFHD1, EFHD2, EFNB1, EFNB2, EHD1, EID2, EIF1AX, EIF4B, EIF4EBP1,
EIF4EBP2, EIF4G1, EIF4H, ELK1, ELK3, ELK4, ELOVL1, ELOVL2, EMC10, EMILIN1, ENC1, EPAS1, EPB41L1, EPB41L4A, EPSTI1, ERG, ERLIN1, ERMP1, ERRFI1, ESR1, ESRP2, ESYT2, ETF1, ETNK2, ETS1,
EVL, EXOSC3, FADS1, FADS2, FAF2, FAM117A, FAM117B, FAM199X, FAM219A, FAM222B, FAM234A, FAM234B, FAM43A, FAM78A, FAR1, FARP1, FAS, FBLIM1, FBN1, FBN2, FBRSL1, FBXL19, FBXL20, FBXO46, FBXW11,
FEM1B, FEM1C, FGFR1, FHIP2A, FIGNL2, FKBP1A, FKBP5, FKBP8, FKTN, FLOT2, FMN2, FMNL3, FNDC3B, FOSL1, FOXA1, FOXA3, FOXF1, FOXK1, FOXP4, FOXRED2, FRMD4B, FRS2, FSCN1, FUBP1, FURIN,
FXYD5, FZD4, G3BP2, GAL3ST4, GALNT2, GANAB, GAPDH, GATAD2B, GATD1, GDF1, GDF11, GDI1, GEN1, GET3, GGA3, GGT7, GHDC, GIMAP1, GIMAP6, GIPC1, GIT1, GIT2, GLIPR2, GLMP, GLRX5,
GLTP, GLUL, GLYR1, GMEB2, GMFB, GNA13, GNAI2, GNAI3, GNAQ, GNAS, GOLGA3, GPALPP1, GPATCH2L, GPC1, GPC4, GPI, GPR137, GPRC5A, GPSM1, GPT2, GRHL2, GRK2, GRK6, GRN, GRWD1,
GSPT1, GTPBP10, GXYLT2, GYS1, H1-0, HCFC1, HCN2, HCN3, HDHD3, HDLBP, HEG1, HELZ, HERC4, HIC1, HIC2, HIPK3, HK1, HK2, HM13, HMG20A, HMG20B, HMGA1, HMGN5, HNRNPA2B1, HNRNPAB,
HNRNPD, HNRNPK, HNRNPU, HOXA3, HOXB6, HOXB8, HOXC4, HOXD11, HOXD9, HP1BP3, HS2ST1, HSBP1, HSP90AB1, HSPA4, HSPB1, HSPB8, HSPG2, HYOU1, ICAM1, ICMT, ID1, IFFO2, IFIT2, IFNLR1, IFRD2,
IGF1R, IGF2, IGF2BP1, IGF2R, IL11, IL13RA1, IL2RB, IL32, IL6R, ILK, IMPA2, INAVA, INIP, INS-IGF2, INSR, IP6K2, IQCE, IQGAP1, IRF1, IRF2BPL, IRF4, IRS4, ITGA2, ITGA3, ITGA5,
ITGB8, ITPRIP, ITSN1, JAZF1, JCAD, JMJD4, JUN, JUND, KAT7, KATNAL1, KAZN, KCNC3, KCNIP2, KCNJ11, KCNK5, KCNRG, KCTD20, KCTD21, KDM1A, KDM2A, KDM4A, KDM6B, KDM7A, KHSRP, KIAA0319L,
KIAA1191, KIAA2013, KIF18B, KIF1C, KIFBP, KIFC2, KLC2, KLF12, KLHL18, KLHL24, KLHL26, KLHL28, KLHL3, KMT2A, KMT2D, KMT2E, KMT5A, KPNA1, KPNA6, KRAS, KREMEN1, KRT8, KRT80, KXD1, LAD1,
LAPTM4B, LARP1, LARP4B, LARS1, LARS2, LASP1, LATS1, LCOR, LCP1, LDB1, LDB3, LDOC1, LETMD1, LGR4, LIFR, LIMA1, LIMD2, LIMK1, LITAF, LIX1L, LMBR1, LMNB2, LMO4, LOX, LOXL2,
LPCAT1, LPCAT3, LPGAT1, LPIN2, LPXN, LRATD1, LRATD2, LRCH4, LRFN1, LRRC58, LRRC59, LRRC8B, LSM10, LYN, LYNX1, LZTS2, LZTS3, M6PR, MACF1, MACROH2A1, MAFF, MAFK, MAGT1, MAL2, MAML1,
MAN1A1, MAN1A2, MANEA, MAP1A, MAP1B, MAP1LC3B, MAP2K4, MAP2K7, MAP3K11, MAP3K9, MAP4, MAP4K4, MAPKAPK2, MARK2, MAZ, MBD2, MBNL3, MCAM, MCC, MDK, ME1, MEAF6, MECP2, MED13, MED15,
MEF2A, MEF2D, MEGF9, MEN1, MEPCE, METAP1, MEX3A, MFHAS1, MFN2, MGA, MGAT1, MGLL, MIA-RAB4B, MIDEAS, MIDN, MIEF1, MIEF2, MIEN1, MIER2, MINK1, MKI67, MKLN1, MKNK2, MKX, MLLT1,
MLLT10, MLX, MMP2, MN1, MNMIP1, MNT, MOB3A, MOCS2, MPZ, MPZL1, MRI1, MRPS34, MRTO4, MSI1, MSN, MTCL2, MTSS2, MTUS1, MUC5B, MUL1, MVB12B, MX2, MXD1, MXD4, MYADM,
MYCT1, MYDGF, MYH10, MYH9, MYL12B, MYLIP, MYO9A, MYORG, MYT1L, NAA40, NACC1, NAGA, NAPA, NAT16, NAV1, NAV2, NCAM1, NCAPH2, NCBP3, NCDN, NCEH1, NCLN, NCOA1, NCOA3, NCOR2,
NCS1, NDEL1, NDST1, NDST2, NDUFS2, NECAP1, NECTIN1, NECTIN2, NES, NF1, NF2, NFIB, NFIC, NFIX, NHERF2, NIN, NIPSNAP1, NKAPD1, NLGN2, NME4, NONO, NOP16, NOTCH1, NOTCH2, NOVA2,
NPLOC4, NPTXR, NR1D1, NR1H2, NR2C2, NR2F2, NR3C1, NRARP, NRBP1, NREP, NRSN2, NRTN, NRXN1, NSD1, NSMF, NT5DC3, NTRK2, NUDT21, NUFIP2, NUMB, NUP210, NUP50, NXF1, NYNRIN, OGDH,
ONECUT2, OPA1, OPALIN, OTUB1, OTUD4, P3H2, PABPC4, PABPN1, PACS1, PACSIN1, PAFAH1B1, PAG1, PALM, PALM2AKAP2, PALS1, PAPOLA, PAPPA, PATL1, PBXIP1, PCDH1, PCDHGA1, PCDHGA10, PCDHGA11, PCDHGA12, PCDHGA2,
PCDHGA3, PCDHGA4, PCDHGA5, PCDHGA6, PCDHGA7, PCDHGA8, PCDHGA9, PCDHGB1, PCDHGB2, PCDHGB3, PCDHGB4, PCDHGB5, PCDHGB6, PCDHGB7, PCDHGC3, PCDHGC4, PCDHGC5, PCGF3, PCTP, PDE3A, PDE4A, PDE4D, PDE7A, PDGFB, PDIK1L,
PDLIM5, PDPN, PDPR, PDXK, PEAK1, PECAM1, PEDS1, PELP1, PEX5, PFKFB3, PFN1, PFN2, PGAP6, PGF, PGM1, PGRMC2, PHACTR2, PHB2, PHC2, PHC3, PHF8, PHLDA3, PHLDB1, PHLPP1, PI4K2A,
PIAS3, PIEZO1, PIK3R2, PIP4K2C, PIP5K1C, PISD, PITPNA, PITPNB, PJA2, PKDCC, PKM, PKN3, PLAGL2, PLAU, PLBD2, PLCB2, PLEKHO2, PLK1, PLK3, PLOD1, PLPPR2, PLXNA1, PLXNA2, PLXNA3, PLXND1,
PMEPA1, PML, PMP22, PNMA1, PNMA6A, PNMA8A, PNN, PNPLA2, PNPLA6, POGK, POGLUT3, POGZ, POLR2A, POLR2M, POLR3D, POM121, POM121C, POMT2, POT1, POU3F2, PPFIA1, PPFIA3, PPHLN1, PPIF, PPIL1,
PPP1CA, PPP1R15B, PPP1R3D, PPP1R8, PPP2R1A, PPP2R2A, PPP2R2D, PPP2R5E, PPP4C, PPP5C, PPP6C, PRC1, PRDM1, PRDM2, PRDX2, PREX1, PRICKLE2, PRKAA1, PRKACA, PRKAG2, PRKAR1B, PRKDC, PRLR, PRMT6, PROSER3,
PRPF38B, PRR12, PRR13, PRUNE1, PSAP, PSKH1, PSMD3, PSME3, PTBP3, PTEN, PTGFRN, PTMS, PTP4A2, PTPA, PTPN18, PTPN6, PTPRS, PWWP3A, PXN, PYGO2, QKI, QSOX1, R3HDM4, RAB10, RAB11FIP4,
RAB12, RAB13, RAB14, RAB2B, RAB3A, RAB3D, RAB4B, RAB5A, RAB5B, RAB6B, RAB7A, RABGAP1, RAI14, RALY, RANBP3, RAPGEF6, RARA, RASAL2, RASSF3, RAVER1, RBFOX2, RBM12B, RBMS1, RBMX, RBPMS2,
RC3H1, RCC2, RCHY1, RCN1, REPS2, REST, RET, REXO1, RGL1, RHOB, RHOC, RHOF, RICTOR, RIF1, RIOK3, RNF121, RNF141, RNF144A, RNF169, RNF2, RNF214, RNF216, RNF24, RNF4, RNF40,
RNF44, RNPC3, RO60, ROCK2, RPL27A, RPRD1B, RPS6KA2, RPS6KA4, RRAS, RRP1B, RTF1, RTL8A, RUBCN, RUNX1, RUNX3, S100A1, S100A10, SAMD10, SAMD4B, SAR1A, SARM1, SARS1, SASS6, SCAF1, SCAMP2,
SCAMP3, SCAMP4, SCD5, SCRN1, SCRT2, SDC1, SDC3, SDC4, SDF2, SDHAF1, SEC24A, SEC61A1, SELENON, SEMA6A, SEMA6B, SENP5, SEPTIN6, SERPINA1, SERPINE1, SERPINE2, SERTAD2, SESN3, SETD1A, SETD4, SETD5,
SETX, SF1, SF3B1, SF3B3, SFRP1, SGPL1, SH3BGRL3, SH3BP5L, SH3GL1, SH3PXD2A, SHC2, SHMT2, SHOC2, SHPK, SHROOM2, SIAH2, SIK2, SIM2, SINHCAF, SIRPA, SIRT2, SKAP2, SKI, SLC19A1, SLC25A1,
SLC25A10, SLC25A17, SLC25A23, SLC25A36, SLC25A44, SLC26A1, SLC29A1, SLC29A2, SLC29A4, SLC2A3, SLC2A4RG, SLC30A1, SLC36A1, SLC38A1, SLC38A12, SLC39A14, SLC39A3, SLC44A2, SLC45A4, SLC48A1, SLC5A3, SLC68A1, SLC6A6, SLC6A8, SLC7A1,
SLC7A11, SLC7A5, SLC7A8, SLC9A1, SMAD2, SMAD3, SMARCC2, SMARCD2, SMC1A, SMG1, SMG7, SMURF2, SNAP47, SNCB, SNRPA, SNRPB, SNRPN, SNTB2, SNU13, SNX17, SNX3, SOCS3, SORBS2, SORBS3, SOS1,
SOX11, SOX12, SOX4, SOX6, SOX7, SP1, SP2, SPAG1, SPAG5, SPARC, SPATA2, SPATA2L, SPEN, SPIN1, SPIN4, SPIRE1, SPOCK1, SPRED2, SPRED3, SPRY4, SPTAN1, SPTY2D1, SRC, SREK1IP1, SRF,
SRGAP1, SRL, SRP14, SRPRA, SRRM2, SRRM4, SRSF1, SRSF2, SSX2IP, ST13, ST3GAL2, ST6GALNAC3, STARD3, STAT3, STC1, STC2, STK10, STK17B, STK35, STK38, STK38L, STK4, STK40, STOM, STRIP1,
STRN, STRN3, STRN4, STS, STUB1, STX1A, STX1B, SUMF1, SUMO2, SUN2, SUPT6H, SURF4, SUSD6, SUV39H1, SYN1, SYNGR2, SYNJ2, SYNPO2L, SYT5, SYVN1, SZRD1, TACC1, TAF15, TAF5L, TAGLN,
TAGLN2, TAOK1, TAOK2, TAPT1, TARBP1, TARDBP, TBC1D10B, TBC1D16, TBCC, TBL1X, TCEAL1, TCF3, TCF4, TCL1A, TCOF1, TCP11L1, TEAD1, TEAD2, TECPR2, TENT4B, TENT5C, TEPSIN, TES, TET3, TFAP2A,
TFAP4, TGFBI, TGM2, TGOLN2, TGS1, THRA, THSD4, THUMPD2, TIE1, TIMP2, TIRAP, TLE3, TLE5, TLN1, TLNRD1, TM2D2, TM9SF2, TM9SF3, TMCC1, TMED10, TMED8, TMEM109, TMEM120B, TMEM123, TMEM127,
TMEM132A, TMEM184B, TMEM50A, TMEM63B, TMEM80, TMEM87B, TMEM88, TMF1, TNFAIP2, TNFRSF11A, TNIP2, TNPO2, TNRC6A, TNRC6B, TNS1, TOB2, TOM1L2, TOR1AIP2, TOR4A, TP53I11, TP53INP1, TPCN1, TPM1, TPM3, TPRG1L,
TRAF4, TRAM2, TRANK1, TRAPPC10, TRIB1, TRIM13, TRIM4, TRIO, TRIR, TRNP1, TRPC4AP, TSC1, TSC22D1, TSKU, TSPAN14, TSPAN15, TSPAN9, TTC3, TTYH3, TULP3, TUSC2, TXNRD1, TYK2, U2SURP, UAP1L1,
UBALD1, UBAP1, UBAP2L, UBE2G1, UBE2I, UBE2K, UBE2M, UBE2N, UBE2O, UBE2R2, UBE2Z, UBL5, UBTF, UBXN7, UFL1, ULK1, UNC119, UNC13A, UNK, UPF2, UQCRC1, URGCP, URM1, USF1, USP22,
USP31, USP36, UTP25, VAMP2, VANGL1, VAPA, VAT1, VCP, VDAC2, VEGFA, VGF, VGLL3, VGLL4, VPS26B, VPS36, VPS37B, VPS37D, WASF2, WASHC4, WASL, WBP1L, WBP4, WDCP, WDFY1, WDFY3,
WDR26, WDR5, WDR82, WEE1, WIPF2, WIZ, WNK1, WNK4, WNT5B, WSB1, WWC3, WWP2, XBP1, XIAP, XIRP1, XPO6, YPEL3, YTHDF3, YWHAE, ZBTB18, ZBTB33, ZBTB34, ZBTB35, ZBTB39, ZBTB7A,
ZBTB7B, ZC3H7B, ZDHHC1, ZDHHC6, ZDHHC8, ZFP36, ZFP36L1, ZFP36L2, ZFP37, ZFP91, ZFR, ZFY, ZKSCAN1, ZKSCAN8, ZMAT2, ZMAT3, ZMYND8, ZNF106, ZNF202, ZNF229, ZNF24, ZNF263, ZNF264, ZNF275, ZNF276,
ZNF343, ZNF346, ZNF362, ZNF385A, ZNF440, ZNF444, ZNF490, ZNF496, ZNF562, ZNF592, ZNF618, ZNF664, ZNF704, ZNF74, ZNF746, ZNF783, ZNF805, ZNRF2, ZSWIM4
